cochlea morphogenesis
Homo sapiens, Harmonizome dataset GO Biological Process Annotations 2023

The process in which the cochlea is generated and organized. (Gene Ontology, GO_0090103)

Link: http://amigo.geneontology.org/amigo/term/GO_0090103
Set type: biological process
Association: gene-biological process associations from curated gene annotations
Measurement: association by literature curation

Genes (12):
SOX9, MYO3A, NEUROG1, PAX2, POU3F4, HPN, TBX1, DCANP1, TIFAB, MYO3B, TBX18, HOXA1
